Set: Tyrosine specific protein phosphatases domain
Species: Caenorhabditis elegans
Database: WormEnrichr library InterPro Domains 2019
Set type: genes whose proteins contain a domain or belong to a family

Genes (15):
cdc-14 cel-1 clr-1 dep-1 eak-6 egg-4 egg-5 ida-1 lip-1 pir-1 ptp-1 ptp-2 ptp-3 ptrg-1 vhp-1
